Organism: Homo sapiens
Source: Harmonizome dataset GO Molecular Function Annotations
Set type: molecular function
Association: gene-molecular function associations from curated gene annotations
Measurement: association by literature curation

Genes (39):
- ABCB11 (ATP binding cassette subfamily B member 11)
- ABCG1 (ATP binding cassette subfamily G member 1)
- AKR1C4 (aldo-keto reductase family 1 member C4)
- AQP1 (aquaporin 1 (Colton blood group))
- AQP10 (aquaporin 10)
- AQP2 (aquaporin 2)
- AQP3 (aquaporin 3 (Gill blood group))
- AQP4 (aquaporin 4)
- AQP5 (aquaporin 5)
- AQP6 (aquaporin 6)
- AQP7 (aquaporin 7)
- AQP8 (aquaporin 8)
- AQP9 (aquaporin 9)
- MIP (major intrinsic protein of lens fiber)
- SLC10A1 (solute carrier family 10 member 1)
- SLC10A2 (solute carrier family 10 member 2)
- SLC10A3 (solute carrier family 10 member 3)
- SLC10A4 (solute carrier family 10 member 4)
- SLC10A5 (solute carrier family 10 member 5)
- SLC10A6 (solute carrier family 10 member 6)
- SLC16A1 (solute carrier family 16 member 1)
- SLC16A12 (solute carrier family 16 member 12)
- SLC16A3 (solute carrier family 16 member 3)
- SLC16A5 (solute carrier family 16 member 5)
- SLC16A7 (solute carrier family 16 member 7)
- SLC16A8 (solute carrier family 16 member 8)
- SLC18A2 (solute carrier family 18 member A2)
- SLC22A1 (solute carrier family 22 member 1)
- SLC22A16 (solute carrier family 22 member 16)
- SLC22A2 (solute carrier family 22 member 2)
- SLC22A3 (solute carrier family 22 member 3)
- SLC22A4 (solute carrier family 22 member 4)
- SLC22A5 (solute carrier family 22 member 5)
- SLC44A1 (solute carrier family 44 member 1)
- SLC44A2 (solute carrier family 44 member 2 (CTL2 blood group))
- SLC5A7 (solute carrier family 5 member 7)
- SLC6A2 (solute carrier family 6 member 2)
- SLC6A3 (solute carrier family 6 member 3)
- SLC6A4 (solute carrier family 6 member 4)

Gene list: organic hydroxy compound transmembrane transporter activity
Catalysis of the transfer of organic hydroxy compound from one side of the membrane to the other. (Gene Ontology, GO_1901618)
Link: http://amigo.geneontology.org/amigo/term/GO:1901618
